Organism: Macaca mulatta
Source: Gene Ontology annotations
Aspect: biological process
Evidence codes: IEA electronic annotation

Genes annotated directly (2):
- CD81 (CD81 molecule): involved in, IEA
- TGFBR2 (transforming growth factor beta receptor 2): involved in, IEA

GO term: positive regulation of CD4-positive, alpha-beta T cell proliferation
Any process that activates or increases the frequency, rate or extent of CD4-positive, alpha-beta T cell proliferation.
Identifier: GO:2000563
Parent terms: is a positive regulation of alpha-beta T cell proliferation; is a positive regulation of CD4-positive, alpha-beta T cell activation; is a regulation of CD4-positive, alpha-beta T cell proliferation
Regulates: positively regulates CD4-positive, alpha-beta T cell proliferation
